Organism: Homo sapiens
Source: Rat Genome Database Pathway Ontology annotations
Evidence codes: IEA electronic annotation

Genes annotated directly: IEA from KEGG (37):
CD28 CD40 CD40LG CD80 CD86 FAS FASLG GZMB HLA-A HLA-B HLA-C HLA-DMA HLA-DMB HLA-DOA HLA-DOB HLA-DPA1 HLA-DPB1 HLA-DQA1 HLA-DQA2 HLA-DQB1 HLA-DRA HLA-DRB1 HLA-DRB3 HLA-DRB4 HLA-DRB5
HLA-E HLA-F HLA-G IFNG IL10 IL12A IL12B IL2 IL4 IL5 PRF1 TNF

Pathway: allograft rejection pathway
Allograft or transplant rejection results from the recipient's autoimmune response to non-self antigens.
Identifier: PW:0001025
Synonyms: chronic allograft dysfunction pathway
Parent terms: is a immune system disease pathway
